# secretion of lysosomal enzymes

Organism: Macaca mulatta
Source: Gene Ontology annotations
Aspect: biological process
Evidence codes: IBA biological aspect of ancestor

The controlled release of lysosomal enzymes by a cell.

Genes annotated directly (1):
- NAGPA (N-acetylglucosamine-1-phosphodiester alpha-N-acetylglucosaminidase): involved in, IBA

Identifier: GO:0033299
Parent terms: is a protein secretion
